Organism: Homo sapiens
Source: Harmonizome dataset NURSA Protein-Protein Interactions
Set type: interacting protein
Association: protein-protein associations by co-occurrence of proteins in complexes recovered using IP-MS
Measurement: protein complex by immuno-precipitation followed by mass spectrometry

Genes (2):
RELA NFKB2

Gene set: NFKB1
nuclear factor of kappa light polypeptide gene enhancer in B-cells 1. This gene encodes a 105 kD protein which can undergo cotranslational processing by the 26S proteasome to produce a 50 kD protein. The 105 kD protein is a Rel protein-specific transcription inhibitor and the 50 kD protein is a DNA binding subunit of the NF-kappa-B (NFKB) protein complex. NFKB is a transcription regulator that is activated by various intra- and extra-cellular stimuli such as cytokines, oxidant-free radicals, ultraviolet irradiation, and bacterial or viral products. Activated NFKB translocates into the nucleus and stimulates the expression of genes involved in a wide variety of biological functions. Inappropriate activation of NFKB has been associated with a number of inflammatory diseases while persistent inhibition of NFKB leads to inappropriate immune cell development or delayed cell growth. Two transcript variants encoding different isoforms have been found for this gene. [provided by RefSeq, Sep 2009] (NCBI Entrez Gene Database, 4790)
Link: http://www.ncbi.nlm.nih.gov/gene/4790
